Organism: Homo sapiens
Source: miEAA, miRTarBase mature

microRNAs (1):
hsa-miR-335-5p

microRNA set: ZNF771
